Gene set: GOBP_REGULATION_OF_GROWTH_HORMONE_RECEPTOR_SIGNALING_PATHWAY
Species: Mus musculus
Database: MSigDB 2026.2.Mm, GO biological process
Description: regulation of growth hormone receptor signaling pathway
Exact source: GO:0060398

Members (9):
Adrm1, Cul5, Gdf15, Ghr, Jak2, Leprot, Mbd5, Rnf7, Socs2
